increased circulating testosterone level
Mus musculus (genes given as human orthologs), Harmonizome dataset MPO Gene-Phenotype Associations

greater than the normal blood concentration of a potent androgen that promotes development of male secondary sex characteristics and the development of spermatozoa and may regulate sexual desire and help maintain bone and muscle health in both males and females (Mammalian Phenotype Ontology, MP_0002781)

Link: http://www.informatics.jax.org/searches/Phat.cgi?id=MP:0002781
Set type: phenotype
Association: gene-phenotype associations from phenotyping studies of knockout mice
Measurement: association by various assays depending on phenotype

Genes (18):
HMGN3 ZBTB16 CYP19A1 LRP2 NPR1 NR0B2 POR ACSBG1 FSHR TIMP1 LHCGR FKBP4 AVPR1B CHST8 AR PYY AKT2 ESR1
